GOBP_EMBRYO_DEVELOPMENT
Homo sapiens, MSigDB 2026.2.Hs, GO biological process

embryo development

Exact source: GO:0009790

Members (625):
ACTL6A, ACTR8, ACVR1, ACVR1C, ADAM10, ADIPOQ, AFF3, AHDC1, AKIRIN2, ALDH1A2, ALDH1A3, ALX1, ANKRD24, APELA, APLNR, APOA1, ARL13B, ARNT2, ASB2, ASCL2, ATF2, ATF4, ATOH8, ATP6AP2, ATP6V1B1,
ATP8A2, B4GALT5, BAG6, BAP1, BASP1, BBS4, BBS5, BBS7, BCL10, BLOC1S2, BMP2, BMP4, BMP5, BMP7, BMPR1A, BMPR2, BRD3, CACNA1C, CAMSAP3, CASP8, CCDC39, CCDC40, CCSAP, CDC40, CDC42,
CDC73, CDK1, CDX1, CDX2, CDX4, CELF1, CELF4, CELSR1, CEP290, CER1, CFL1, CHD7, CHRD, CITED2, CLRN2, CNOT1, CNOT2, CNOT3, COBL, COL11A1, COL12A1, COL1A1, COL2A1, COL3A1, COL4A2,
COL5A1, COL5A2, COL6A1, COL7A1, COL8A1, CRB2, CREBBP, CRIPTO, CTDSPL2, CTNNB1, CTR9, CUL3, CUL4A, CUL4B, CXCL8, CXXC4, CYP26B1, DACT1, DCAF13, DCANP1, DDB1, DEAF1, DHX36, DKK1, DLC1,
DLL1, DLL4, DLX1, DLX2, DLX3, DLX4, DLX5, DLX6, DNAAF1, DNAAF19, DNTTIP1, DOP1B, DPPA3, DR1, DSCAML1, DSP, DUSP1, DUSP2, DUSP4, DUSP5, DVL1, DVL2, DYNC2I1, E2F7, E2F8,
ECE1, EDN1, EDNRA, EFEMP1, EHMT1, EIF4A3, EMP2, EN1, EN2, ENG, EOMES, EPHB2, ERBB4, ERCC2, ERCC3, EYA1, EYA2, EYA4, FBN1, FBN2, FBXW4, FGF2, FGF8, FGFR1, FGFR2,
FLCN, FLRT3, FLT1, FLT3LG, FN1, FOLR1, FOXA2, FOXB1, FOXC1, FOXC2, FOXD3, FOXE1, FOXF1, FOXF2, FOXH1, FOXI1, FOXI3, FOXL2, FOXN4, FRZB, FURIN, FUT8, FUZ, FZD3, FZD5,
FZD7, GATA3, GATA4, GCM1, GDNF, GGNBP2, GJA1, GLI2, GLI3, GPC3, GPR161, GREM1, GREM2, GRHL2, GRHL3, GSC, GSC-DT, HAND1, HAND2, HDAC1, HDAC2, HDAC3, HES1, HES5, HEY1,
HEY2, HINFP, HIPK1, HIPK2, HMGA2, HOPX, HORMAD1, HOXA1, HOXA11, HOXA13, HOXA2, HOXA3, HOXA4, HOXA9, HOXB3, HOXB4, HOXB7, HOXB9, HOXC11, HOXC4, HOXC9, HOXD11, HOXD13, HOXD3, HOXD4,
HOXD8, HOXD9, HPN, HSCB, HSD17B7, HTR2B, HUS1, ID2, ID3, IFITM5, IFT122, IGF1, IGF2, IHH, IL10, IL1RN, IL3, INHBA, INO80, INO80C, INO80D, INSR, INTU, IRX1, IRX2,
IRX3, IRX5, ISL1, ITGA2, ITGA3, ITGA4, ITGA5, ITGA7, ITGA8, ITGAV, ITGB1, ITGB2, ITGB3, ITGB4, ITGB5, KAT14, KAT2B, KAT5, KBTBD8, KCNQ1, KDF1, KDM1A, KDM2B, KDM6B, KDR,
KHDC3L, KIAA1217, KIF16B, KIT, KITLG, KLF4, KLHL12, KMT2A, LAMA1, LAMA2, LAMA3, LAMA4, LAMA5, LAMB1, LAMB3, LAMC1, LBX2, LEO1, LFNG, LHX1, LIG4, LMBRD1, LMO2, LMO4, LOXL3,
LRP2, LRP6, MACROH2A1, MAP2K5, MAP3K20, MAPK7, MARCKS, MBD2, MBD3, MBIP, MBNL1, MEF2C, MEGF8, MEIS1, MEIS2, MEIS3, MEIS3P1, MEOX1, MEOX2, MESP1, MESP2, MFAP2, MFAP5, MFRP, MICAL2,
MIDEAS, MIR1-1, MIR145, MIR150, MIR200C, MIR221, MIXL1, MKKS, MMP14, MMP15, MMP2, MMP8, MMP9, MSGN1, MSX1, MSX2, MT-ND4, MTHFD1, MTHFD1L, MTHFR, MUSTN1, MYADM, MYH3, MYH6, MYO3A,
MYO3B, MYO6, NANOG, NASP, NAT8B, NBN, NDRG4, NECTIN1, NECTIN3, NES, NEUROD1, NEUROG1, NFRKB, NIPBL, NKD1, NKX2-5, NKX2-6, NKX3-1, NLRP2, NLRP5, NLRP7, NOCT, NODAL, NOG, NOLC1,
NOTCH1, NOTCH2, NPHP3, NPM2, NR2C2, NR4A3, NR5A2, NRBP1, NRP1, NRP2, OFD1, OOEP, OSR1, OSR2, OTOP1, OTX2, OXT, OXTR, PADI6, PAF1, PAFAH1B1, PALS1, PAX1, PAX2, PAX8,
PBX1, PBX2, PBX3, PBX4, PCSK5, PDCD6, PDGFA, PDGFB, PDGFRA, PDGFRB, PDZD7, PEF1, PHACTR4, PITX1, PITX2, PKD1, PKD2, PKDCC, PLCB1, PLD6, PLK4, PLS1, PLXNA2, PLXNA4, PLXNB2,
POGLUT1, POLE, POLR1B, POU3F4, POU5F1, PPIL1, PPP1R35, PPP2R3A, PRICKLE1, PRICKLE2, PROX1, PROX2, PTCH1, PTPRR, RAB14, RACGAP1, RACK1, RAD23B, RAI2, RALA, RARB, RARG, RARRES2, RBM19, RBP4,
RBPJ, RBPMS2, RBX1, REST, RICTOR, RIPPLY1, RIPPLY2, RIPPLY3, RNF112, RNF207, ROCK1, ROCK2, RPL10, RPS6KA6, RTF1, RUVBL1, RUVBL2, RYR2, SALL1, SCEL, SCRIB, SCT, SCX, SEMA3C, SEMA3F,
SEMA4C, SEPTIN7, SETD2, SETDB2, SFRP2, SGF29, SH2B3, SHH, SIX1, SIX2, SIX3, SIX4, SKI, SLC2A10, SLC39A12, SLC44A4, SMAD1, SMAD2, SMAD4, SMAD5, SMAD6, SMO, SNAI1, SOBP, SOD1,
SOX11, SOX15, SOX17, SOX18, SOX2, SOX7, SOX8, SOX9, SP9, SPARC, SRF, SSBP3, STIL, STOX1, STOX2, STRA6, STRC, SULF1, SULF2, TADA2A, TADA3, TAF10, TAL1, TASOR, TBC1D23,
TBX1, TBX18, TBX19, TBX2, TBX20, TBX3, TBX4, TBX5, TBXT, TCAP, TCF21, TCOF1, TDG, TDRD1, TDRD5, TDRD6, TDRD7, TDRKH, TEAD1, TEAD2, TEAD3, TEAD4, TENM4, TET1, TFAP2A,
TFAP2C, TFEB, TFPT, TGFB1, TGFB2, TGFB3, TGFBR1, TGFBR2, TH, THOC5, TIFAB, TLE6, TMED2, TMEM107, TMIE, TNF, TPO, TPRN, TRAF6, TRIM15, TRIM71, TRIP12, TRIP6, TSC2, TSLIG2,
TTC39C, TWIST1, UBR3, UCMA, UGDH, UPB1, USH1C, USP22, UTP25, VANGL2, VASP, VEGFA, VPS54, VTN, WDPCP, WDR5, WDR74, WHRN, WLS, WNK1, WNT1, WNT11, WNT16, WNT3A, WNT4,
WNT5A, WNT5B, WNT7A, WNT7B, WNT8A, WNT8B, WNT9A, WT1, XYLT1, YBX1, YEATS2, YTHDF2, YY1, ZBED3, ZBTB16, ZFPM1, ZIC1, ZIC3, ZNF281, ZNF358, ZNF568, ZNF850, ZP3, ZPR1, ZZZ3
